Organism: Homo sapiens
Source: miEAA, miRPathDB GO Biological process mature

microRNAs (1):
- hsa-miR-193b-3p

microRNA set: sulfur amino acid biosynthetic process
